Organism: Homo sapiens
Source: miEAA, miRTarBase mature

microRNAs (19):
- hsa-miR-1228-3p
- hsa-miR-1236-3p
- hsa-miR-192-5p
- hsa-miR-215-5p
- hsa-miR-3124-3p
- hsa-miR-34a-5p
- hsa-miR-377-3p
- hsa-miR-412-3p
- hsa-miR-4768-5p
- hsa-miR-520f-5p
- hsa-miR-627-3p
- hsa-miR-6515-3p
- hsa-miR-6754-3p
- hsa-miR-6817-3p
- hsa-miR-6833-3p
- hsa-miR-6837-3p
- hsa-miR-6873-3p
- hsa-miR-7110-3p
- hsa-miR-942-5p

microRNA set: HIBADH
